Gene set: Hypokalemic periodic paralysis
Species: Homo sapiens
Database: Enrichr library Jensen DISEASES
Set type: genes associated with a disease
Resource: http://diseases.jensenlab.org/

Genes (13):
ATP6V0A4, CACNA1S, CLCN1, CTD-2378E21, KCNE3, KCNE4, KCNE5, KCNJ12, KCNJ2, KCNN2, RYR1, SCN4A, XK
